Set: slamf6
Species: Homo sapiens
Database: Harmonizome dataset GeneRIF Biological Term Annotations
Description: SLAM family member 6. The protein encoded by this gene is a type I transmembrane protein, belonging to the CD2 subfamily of the immunoglobulin superfamily. This encoded protein is expressed on Natural killer (NK), T, and B lymphocytes. It undergoes tyrosine phosphorylation and associates with the Src homology 2 domain-containing protein (SH2D1A) as well as with SH2 domain-containing phosphatases (SHPs). It functions as a coreceptor in the process of NK cell activation. It can also mediate inhibitory signals in NK cells from X-linked lymphoproliferative patients. Alternative splicing results in multiple transcript variants encoding distinct isoforms.[provided by RefSeq, May 2010] (NCBI Entrez Gene Database, 114836)
Set type: biological term
Association: gene-biological term associations from literature-supported statements describing functions of genes
Measurement: association by literature curation

Genes (2):
- LY9 (lymphocyte antigen 9)
- SLAMF6 (SLAM family member 6)
